Organism: Homo sapiens
Source: ChEA3 tissue library, skin
Content: genes co-expressed with the factor in samples of this tissue

Co-expressed genes (300):
ATP5MC1P8, SERPINE4P, RP11-611L7.2, USP9YP13, RPS3AP14, CTC-499B15.1, PTPN20CP, HSD17B3, RP11-379B18.1, CPNE9, AC083862.6, GNPATP, NRN1L, RP11-123C5.5, RPS10P16, RPS2P41, RP11-157D18.2, RP11-30H9.1, ELOCP31, KRT19P2, HNRNPA3P1, SUMO4, IDSP1, AC017079.3, ALG1L13P,
SNRPCP8, RP11-795F19.5, RP11-567O18.1, RPSAP27, RP11-73B8.2, CTA-331F8.1, FAM86B3P, RPL23AP85, SRP72P2, RP4-792G4.3, RPS26P21, RNF212B, H2AZP1, PRMT9, RP11-274J7.3, DZIP3, RP11-508N12.3, AC068533.7, THAP12P2, INSYN2B, RP3-477M7.5, RPL31P12, HMGB1P45, AP000350.10, RP11-141P6.1,
RPAP1, MTCO1P46, HMGN2P18, NUPR2, CIBAR1P1, RP11-220D10.1, SPDYE18, SH3BGR, ZNF962P, ALDOC, RP11-56B16.2, CTSLP1, RPL7L1P10, ZNF232, RPL9P5, MFHAS1, WASF4P, SNRPCP9, MTHFD2P4, MTND4P10, RP11-552E4.5, CTD-2514C3.1, TSPAN2, SOD1P3, HSPE1P6,
RP11-489C13.1, PFAS, RP11-734E19.1, CNTN3, KB-1517D11.2, RP11-69L16.3, RP11-550C4.4, HMGB1P31, RP11-326E7.1, ARF4P2, SLC71A1, SUMO2P20, GPR19, AC007390.4, CERS5, HSP90AB1, RPL23AP69, RP11-420K14.3, AC069282.6, RPSAP45, CTSLP6, RPSAP60, CBX3P9, RP11-597A11.4, RP4-764D2.1,
INPP5E, PARP1P1, CTB-167G5.3, FGF7P1, SOHLH2, TMEM132D, RP11-575C1.1, RP11-640N20.9, CRIPTO, RP11-152F13.13, SCML2, GRM4, HSPD1, LIN9, SNX19P2, RPL35AP15, RCN1P1, RP11-389O22.5, UGP2, NPM1, RAB17, KLKB1, RP11-332L8.1, MTND2P38, TEAD4,
IGF2BP3, RP11-829H16.5, ZBED8L, ADD2, VASH2, SDCBPP1, INMT-MINDY4, MTND4P26, CAMKMT, RP11-307N16.6, TAFA4, LENG1, HMGB1P28, RNF2P1, RP11-240B13.2, RPL7P55, SPATA2L, CT45A1, MCCC2, IGF2BP1, CT45A6, JADE1, SPMIP11, NPIPB8, SNRPCP20,
AFF2, PAOX, TIPRL, RPS20P25, RNF14, C13orf42, PALB2, TULP3, BEND4, RPL21P50, CTC-260E6.9, USP44, TUNAR, RP11-548N1.1, RP11-64C12.9, POLR3B, SRP72P1, ZNF425, OR3A2, ARHGEF19, PAICS, PRPH2, ZNF112, PIPOX, LIN28B,
RPS2P48, RP11-474G23.1, RP11-168P6.2, MAGEA4, ERICH6B, CRYGEP, VRTN, CT45A3, RP11-561C5.4, RP3-406C18.2, SNRPCP2, NDUFAF1, FGFR4, SEMA6A, CCDC92B, CSAG2, SALL4, SYT6, C1orf53, SEPHS1, CIAO2A, LIN28A, MCRIP2P1, TYW1B, SPATA8,
SNRPN, GORAB, NMRK2, LEFTY1, MAGEA2, RP11-341D18.5, RRP15, CRIP3, GALNT17, CT45A5, TRIM71, ZIC3, XAGE1B, AC027612.4, CTD-2287O16.3, GNPDA1, RP11-494M8.1, RPL39L, CHST4, GGT8P, POLR2D, SLC45A3, XAGE1A, KPNA3, CALB1,
FZD5, CECR2, LEFTY2, ORC1, KDM1A, CHCHD2P9, POLR3G, NFU1P1, SINHCAF, ZFP42, CER1, CA11, MSH2, TMEM44, PIF1, ZNF512, API5P1, GDF3, UNC5D, PRDM14, CNTNAP2, OGDHL, PDZD4, ZSCAN10, SET,
CENPVL1, RP11-141O19.1, KLHDC7A, BUB1B, RP11-510M2.4, SNRPEP3, CALM2P1, ARGFXP1, KB-1090H4.2, MAGEA3, RP11-554D14.2, TSPAN11, MMUT, HBE1, BNIP3P9, SRI, GMPS, PAGE2, ARID3B, KIF1A, H3P12, TBX22, DNMT3B, HSPE1, APOOP5,
TENT5D, LDHB, TERF1, RP11-534L6.3, TXNP2, AC073052.1, RPSAP57, CTD-2561J22.2, LARP7, MRPS31P4, ZDHHC19, TET1, NUCLEOLIN, SRPX2, PHC1, GSTP1P1, DSCC1, UBBP4, RPL36P2, RPS7P13, FBXO41, CCNG1, CEBPZ, PGAM5, LAPTM4B

Transcription factor: CCDC169-SOHLH2 (CCDC169-SOHLH2 readthrough)
